Organism: Mus musculus
Source: miEAA, GO Annotations indirect mature

microRNAs (38):
- mmu-miR-3089-5p
- mmu-miR-338-5p
- mmu-miR-29b-3p
- mmu-miR-24-3p
- mmu-miR-27a-3p
- mmu-miR-1941-5p
- mmu-miR-3071-5p
- mmu-miR-466d-5p
- mmu-miR-17-5p
- mmu-miR-344-3p
- mmu-miR-23a-3p
- mmu-miR-1199-5p
- mmu-miR-216b-5p
- mmu-miR-541-5p
- mmu-miR-1896
- mmu-miR-466m-3p
- mmu-miR-342-3p
- mmu-miR-466f-3p
- mmu-miR-1195
- mmu-miR-5135
- mmu-miR-466l-5p
- mmu-miR-106b-5p
- mmu-miR-362-3p
- mmu-miR-466i-5p
- mmu-miR-500-3p
- mmu-miR-654-3p
- mmu-miR-466q
- mmu-miR-10a-5p
- mmu-miR-466k
- mmu-miR-1188-5p
- mmu-miR-466i-3p
- mmu-miR-329-3p
- mmu-miR-878-5p
- mmu-miR-9-5p
- mmu-miR-501-3p
- mmu-miR-466o-3p
- mmu-miR-344c-3p
- mmu-miR-377-3p

microRNA set: positive regulation of lymphocyte apoptotic process (GO:0070230)
